Set: NR0B1 18358816 ChIP-ChIP MESCs Mouse
Species: Mus musculus
Database: Enrichr library ChEA 2022
Study: PMID:18358816
Set type: target genes near binding peaks of a transcription factor in ChIP experiments
Resource: https://maayanlab.cloud/chea3/

Genes (1210):
Usp10, Blvra, Atp11b, Hs6st2, Slc3a2, Tsc2, Mras, Ttl, Sp3, Fbxl19, Pttg1ip, Mmp11, Mrm1, Slc25a3, Tram2, Tmem60, Ppp1r9b, Camk2g, Slc28a1, Rb1cc1, Mef2d, Myh9, Sox13, Tk1, Snx11,
Ankrd6, Sdhd, Aqp5, Aco1, Best3, Ndufs2, Dyrk3, Pcgf1, Pld4, Atp1a1, Fscn1, Stub1, Praf2, Wnt16, Cmtm1, Sema4d, Rpl37a, Ndufb6, Icam1, Slc35f2, Hexim1, Ldhb, Adcy1, Ube2c, Sesn2,
Psmd13, Slc27a2, Dll4, Has3, Ccr6, Sdhc, Coro2b, Mocos, Tal1, Ephx2, Dido1, Hspa2, Rasa4, Trim46, Wdfy3, Sms, Ephb3, Mpz, Tmem161b, Tmem38a, Enpp4, Man1b1, Gjb3, Ankrd52, Ptcd3,
Pef1, Slco5a1, Ehd1, Susd2, Tnip1, Notch4, Jakmip1, Pank1, Kif18a, Ect2, Irx4, F13b, Hes1, Med19, Nrsn2, C1ql1, Lifr, Sox7, Bcam, Cripto, Plcb3, Stmn2, Rab3il1, Ctsb, Dalrd3,
Casq2, Vegfc, Nufip2, Usp43, Sh2b1, Smarcd2, Ptger1, Sbno2, Nsun4, Ptger2, Cst3, Pcdhgc4, Pdlim4, Map1lc3b, Rnf44, Six2, Elavl2, Zfp42, Ap1g2, Emilin1, Lefty2, Dusp6, Ddah2, Wfdc2, Pou2f1,
Serbp1, Msx2, Rnaseh2a, Parp1, Eya1, Prdx2, Apoe, Gabbr1, Rybp, Sall4, Bcl11b, Rps26, Rnf4, Gtpbp4, Cckar, Psrc1, Casp3, Enpp7, Mag, Actg1, Stac2, Pcolce, Trappc5, Tle3, Tbc1d9,
Nfib, Samm50, Letmd1, Fbxo27, Nkiras2, Lman2, Mllt11, Slc44a4, R3hdm1, Cdc42ep3, Bnip1, Alkbh7, Btg2, Cited2, Ephb2, Pccb, Cdc25a, Abcg1, Ak1, Ube2b, Slc19a2, Rmnd5b, Pla2g10, Hesx1, Rif1,
Dppa3, Scara5, Ywhag, Nkx2-3, Samd4b, Rab20, Xrn2, Hoxa11, Oxt, Gdap1l1, Tmem11, Rtel1, Evl, Bcat2, Dedd, Ifitm2, Tmod3, Cfc1, Mtnr1a, Klk1, Ptpn12, Mybph, Adra2a, Klhl21, Ctbp2,
Atp1a3, Plxnb1, Ankmy2, Cks2, Cchcr1, Aldh1b1, Igfbp2, Emg1, Emb, Kifc3, Pcdhb13, Spsb4, Tnfsf13, Gsc, Lypla1, Ndufa12, Gpa33, Akap1, Rnd3, Slc37a2, Lgr6, Col4a2, Arhgap22, Rarg, Ezh1,
Glul, Ccdc87, Sh3bp1, Rgs14, Cdca3, Rabif, Cdh24, Rpl7a, Bzw2, Ftsj1, Nup50, Paics, Gatad2a, Map2k3, Src, Gbx2, Gpr152, Mgst3, Hivep3, Neurog2, Stra8, Nt5dc3, C1qa, Calr, Ypel2,
Zfp36, Ccdc38, Gpd1, Dpys, Fbln1, Fastkd5, Crispld2, Pigw, Fgf18, Satb1, Rab4b, Pou2f3, B4galt6, Hmg20b, Slc9a2, Grpel1, Kcnh3, Pafah2, Rpl19, Tcp11, Rnf10, Pip5k1c, Hspa12a, Ticam1, Gli1,
Oat, Klk15, Thrap3, Dusp4, Pdgfa, Nrsn1, Comt, Pbxip1, Shf, Hexb, Acadm, Txnrd2, Nfatc4, Cdh3, Hoxb4, Myo5a, Midn, Slc5a11, Hmgcr, Ubc, Twsg1, Enc1, Msra, Atp6v0c, C1qc,
Etfdh, Fzd10, Notch3, Rbbp5, Mtrf1l, Plk3, Trh, Sema4g, Rpa2, Usp44, Inha, Tmem145, Pgm2, Slc4a9, Pabpc4, Rnf135, Ppfibp2, Retsat, Nucks1, Thra, Raf1, Parp6, Pglyrp1, Ftsj3, Meox1,
Trim7, Armcx1, Rassf1, Tnfaip8, Banp, Timm8b, Secisbp2, Lhx5, Nfatc3, Ctnna1, Upp1, Lpin1, Neurod1, Vcl, Tcf15, Slc39a14, Slc19a3, Clcf1, Otop1, Ocel1, Acads, Dzip1, Idh1, Coq5, Hyal3,
Lmbrd2, Slc44a3, Pnrc2, Hoxc12, Iqcg, Ripk3, Pdhb, G0s2, Chd9, Ankrd10, Snx10, Ptf1a, Kcnh7, Nkx2-2, Pdgfb, Rax, Mgat3, Stard5, Socs2, Phactr1, Oas2, Dgcr8, Six3, Arsa, Acp5,
Max, Junb, Ccdc68, Msc, Efnb3, Klf9, Gcat, Kcnu1, Pax6, Aldh1l1, Slc7a3, Tcn2, Mpzl1, Uchl1, Vps11, Uck2, Ppp1r14d, Trap1, Usp48, Vdac1, Tsc22d4, Cbx7, Ccne1, Rpl17, Foxm1,
Glrx2, Fem1b, Igf2r, Gna12, Hook2, Adamts4, Itgav, Phtf2, Magi3, Elmo1, Krt17, Atoh1, Wsb2, Spry2, Ulk1, Adcy4, Flt3, Psen2, E2f2, Echdc2, Hells, Sh2b3, Sorbs1, Trib3, Zfp3,
Elovl6, Rnf2, Cmas, Tmem143, Mat2a, Pou5f1, Ddah1, Cdk2ap2, Nxph3, Gad2, Rhbdd2, Slc39a4, Cd38, Galt, Dpysl2, Asxl1, Fbxl15, Osr2, Lrrn2, Zfp57, Cnga1, Etv5, Parvb, Hes3, Plekhg3,
Cdh1, Notch1, Sall2, Ptges2, Sfrp1, Reep3, Rac2, Dennd2c, Slc11a1, Glis2, Bdkrb1, Arl15, Lyrm1, Cdkn1b, Trim8, Gata6, Rab12, Bak1, Rcn1, Tcea3, Basp1, Ddit3, Pptc7, Utrn, Baz2a,
Kifc1, Ctdsp1, Mlxipl, Dst, Brwd1, Tspan17, Nbl1, Nrg4, Plekhg2, Fbxo2, Gmnn, Sf3b4, Rnasel, Aard, Mcl1, Tcf19, Eif1, Dbf4, Rfx4, Unc50, Mfrp, Slc23a2, Syngr4, Slc12a7, Cdk5rap1,
Ppp1r16a, Ttc16, Pdia5, Ghdc, Arl6ip5, Etv4, Mycn, Slc2a3, Kirrel2, Rasgrp2, Prdx3, Nodal, Srebf2, Cd180, Hoxc10, Tagln2, Gstt2, Ttpa, Abcb8, Afmid, Foxa1, Bcl9l, Csrp1, Mobp, Sulf1,
Evx1, Slc25a36, Mvp, Impa2, Foxd3, Ldb1, Gipc2, Zfp36l1, Ogdh, Thbs2, Rpp25, Slc15a1, Clps, Dhrs3, Sox2, Slc25a5, Bmf, Mrpl52, Gad1, Usp5, Tbl1xr1, Sfmbt2, Gsta2, Tspan9, Ppp1r3b,
Nsun6, Gna11, Men1, Lrpprc, Nid2, Fbxo31, Cdx1, Frs2, Agtrap, Nr0b1, Ap1s1, Hadhb, Islr2, Pcdh1, Mtus1, Nkg7, Akap12, Pdcl3, Ppox, Wwox, Plekhg5, Kcnf1, Hs3st3b1, Trim62, Cobl,
Ephb4, Shc4, Fgf5, Avpi1, Fos, Sumo2, Acp6, Cobll1, Pura, Usp21, Etfa, Dcun1d3, Gys1, Fbxo15, Hlf, Rai1, Cept1, Nrp1, Otx2, Dph2, Sncg, Cdc34, Wnt11, Jak3, Slco4a1,
Lpp, Flrt3, Agpat1, Slc13a2, Sec61g, Pick1, Ube2t, Tlx2, Chrna4, Dgkz, Rusc2, Dnajc4, Cd164, Bdnf, Cct4, Prop1, Dner, Scgb3a1, Cabp1, Net1, Katnal1, Cdc7, Aqp3, Edn1, Smc3,
Cox5a, Spic, Ndufv2, Slit2, Slc6a8, Lmbr1, Ell3, Gsta4, Arv1, Rbm41, Surf6, Rnaseh2b, Srp14, Dnmt3a, Hagh, Ash2l, Tssk3, Fbxl6, Cltc, Hs6st1, Slc7a9, Spag7, Fbxo6, Porcn, Gjb4,
Eif4e, Ccdc57, Ppp1r10, Ddit4, Spry4, Ndufb4, Ror1, Spire2, Tm4sf5, Mtmr12, Gmfg, Pfkp, Tfrc, Actb, Got2, Dll1, Ensa, Nanos3, Mybl2, Pltp, Fbxo39, Ankrd37, Ogt, Ccnt2, Gse1,
Mapkapk2, Eif4ebp3, Pitpnm1, Igf2bp3, Rnf182, Apoa2, Bcl3, Slc6a7, Ptgfrn, Dusp3, Gna13, Zc3hav1, Ndst1, Edn2, Paqr4, Tspan15, Slc7a7, Ifitm1, Rin2, Pcdhgc5, Slc25a39, Jarid2, Pdik1l, Slc4a8, Hmx3,
Cerkl, Phf5a, Ppcs, Frem2, Msh6, Ahdc1, Arhgef19, Mall, Ifitm5, Srms, Rbpms2, Hadha, Cdkn1a, Pgam1, Id3, Set, Apoc1, Rad23a, Nek2, Cox5b, Stk11, Wasf3, Grn, Aco2, Cdkl3,
Dixdc1, Wnt8a, Pigv, Ints3, Nmt2, C1qtnf5, Tmc6, Nfkbia, Atxn7l2, Arhgap9, Sacm1l, Tjp3, Mb, Adpgk, Arl5b, Invs, Ppm1k, Ankrd39, Cidec, Cdk5r2, Sox15, Sgpl1, Il6st, Slc26a9, Actr6,
Dlgap3, Isl1, Fgf4, Shroom3, Zbtb40, Dgke, Kcnh2, Hoxa9, Pdlim1, Ppp1r15b, Slc41a1, Pdxk, Atp1b1, Timm22, Mpst, B3gnt7, Camk2n1, Ttyh3, Ryr2, Rarb, Masp2, Pdgfrb, Tmem135, Chpt1, Sars2,
Rpap1, Nanog, Fbxo44, Zmynd12, Atp6v0b, Cfp, Tnnt3, Pbx2, Noxo1, Rhd, Ccdc60, Id1, Mbp, Abhd11, Lrrc34, Sumo3, Fastkd1, Stmn1, Slc30a3, Fgfbp1, Pcdh8, Cx3cl1, Rab30, Tcea1, Cxcr4,
Hsp90ab1, Slc6a1, Nav1, Epha2, Abcg2, Tlr3, Enpp3, Rpl23a, Tmc8, Nck2, Phyh, Flcn, Ppil2, Cbx1, Cox10, Nadk, Sppl3, Id2, Neurog1, Cplx1, Unc13a, Anp32a, Fundc1, Chrm4, Rab34,
Sftpd, Comtd1, Mib2, Txndc12, Sdha, Serf2, Nadsyn1, Tjp2, Dusp12, Ruvbl2, Tbrg1, Nudt4, Rps14, Fubp3, Slc25a4, Pdpk1, Slc2a9, Faah, Hhat, Eno1, Pafah1b3, Gpc4, Cpt1a, Rps6ka3, Ckb,
Socs3, Hmga1, Ctsf, Nfe2l2, Apobec1, Amt, Magi1, Lefty1, Pkia, Tmem39a, Amdhd2, Atp10d, Entpd5, Tbxas1, Numbl, Guca2a, Klhdc7a, Tnfrsf13c, Snap23, Gpsm3, Tmeff1, Ndufs7, Myh14, Klf2, Enah,
Capns1, St8sia1, Slc12a4, Rest, Baiap2, Fn1, Pgk1, Msi2, Ttk, Cyp2s1, Tbc1d13, Zcchc7, Uhrf2, Ndor1, Pipox, Slc12a9, Rtp4, Eps8l2, Ufm1, Fgf1, Myo7b, Dusp1, Arf1, Sox30, Steap3,
Idua, Grtp1, Mrps12, Gfer, Trim34a, Mreg, Olfml2a, Mafb, Mrps23, Uck1, Hspa14, Sult4a1, Pygm, Lrrc2, Dhcr24, Irf6, Smad7, Frat1, Zic2, Hyal1, Setdb1, Pim1, Lrrtm3, Grsf1, Spint1,
Epha4, Cep70, Oplah, Oaz2, Liph, Uqcrc1, Abhd3, Ptdss2, Ddit4l, Bsdc1, Mov10, Hoxb13, Ampd3, Usp1, Rsad1, Gemin4, Ppif, Ass1, Prmt8, Ncor2, Epha10, Kiss1, Gbp5, Zfp28, Tbx10,
Pdk1, Calu, C1qtnf6, Syncrip, Nr2e3, Fxyd2, Slc29a2, Rab38, Aspm, Gapdh, Lasp1, Shmt1, Rnf5, Per2, Ccdc93, Ptch1, Pde6a, Cend1, Pak4, Asns, Pex5, Rhoa, Khdrbs3, Tfpi, Rdx,
Parp16, Rcor2, Arrb1, Hand1, Slc44a1, Mme, Rps10, Cabyr, Tpd52, Rhebl1, Tmem14c, Dhx35, Itpka, Slc25a40, Fahd1, Arhgap12, Ly6g6d, Scn1b, Kcns2, Taar2, Atcay, Tcf3, Kin, Ebf2, Gabpa,
Itpk1, Plekhf1, Spats1, Stat5a, Pou3f1, Tagln3, Cables2, Rnf185, Fbn2, Adam19, Tbc1d10b, Ankrd9, Hcst, Rpl36, Asb16, Acyp2, Birc2, Hspa5, Nefl, Cntn2, Got1, Spred1, Ly75, Slc26a2, Gzmm,
Cxcl14, Rnd2, Cd37, Prps1, Foxh1, Slc29a1, Pdpn, Mmp9, Dedd2, Slc25a1, Vegfb, Fgr, Slc6a6, Foxo1, Fbxo42, Gadd45g, Vim, Krt222, Sertad3, Sdhb, Ntn1, Laptm5, Pcdhb12, Stmn3, Atpaf1,
Hivep1, Becn1, Sparc, Tbx3, Kcnn1, Rnase4, Tmem177, Rbm14, Padi2, Rhof, Scarb2, Hmmr, Hoxa2, Myl7, Tbx20, Sirt3, Kit, Mt3, Bmp4, Spp1, Adipor2, A2m, Cd55, Abcc5, Grhl3,
Oxnad1, Atp2a2, Tesk1, Amacr, Mgrn1, Lmln, Lamc2, Rab18, Zfyve28, Ppp2r5b, Jagn1, Psmb3, Syngr3, Tle6, Vat1, Rreb1, Ubox5, Gpr12, Tulp3, Mllt6, Wiz, Disc1, Trp53, Slc20a1, Lama1,
Ttll6, Tubb3, Zmat5, Scrt1, Mtss1, Pdgfc, Ly6g6c, Msrb2, Ccdc85a, Cacnb1, Slc44a2, Rerg, Onecut1, Kcns3, Tmem37, Sirpa, Olig2, Nudt19, Tmco4, Psd, Rbbp7, Mkrn1, Sema4b, Tle2, Creb3,
Kmo, Esrra, Tgif2, Cdc42ep4, Utf1, Mapk4, Crk, Spred2, Slc16a6, Brd2, Ugt1a5, Folr1, Ndrg4, Naca, Gprc5a, Mynn, Dock1, Cdk6, Stk35, Gjb5, Atn1, Nphp4, Cnn3, Nostrin, Tuft1,
Optc, Cd81, Satb2, Btf3l4, Tbl1x, Gpr139, Crkl, Plscr1, Mmp14, Hk3, Ggt1, Fchsd2, Fabp3, Cox6c, Nolc1, Crabp2, Psap, Rab8a, Dpysl4, Tmem131, Ddx54, Eras, Nptx2, Mzf1, Tiparp,
Ppp1r14b, Phc1, Tob1, Sephs2, Sulf2, Trpt1, Prdx6, Brf1, Zic5, Smndc1, Dhcr7, Park7, Tex264, Akap8, Tomm40l, Atg10, Mbtps2, Ccdc127, Icmt, Fmnl1, Tmem70, Gbp2b, Stk38, Pak1ip1, Pgls,
Mrpl37, Gnpnat1, Tsen34, Trim25, Tdrd3, Tubb2b, Sos1, Hck, Gdf3, E2f4
